Organism: Homo sapiens
Source: Probes & Drugs

Targets (4):
- HTT (huntingtin): biochemical pActivity 6.05
- KMT2A (lysine methyltransferase 2A): biochemical pActivity 4.8
- MAPT (microtubule associated protein tau): biochemical pActivity 4.85
- MEN1 (menin 1): biochemical pActivity 4.8

Compound: PD226532
